Organism: Schizosaccharomyces pombe
Source: Gene Ontology annotations
Aspect: biological process
Evidence codes: IBA biological aspect of ancestor; IC inferred by curator; IEA electronic annotation; IMP mutant phenotype; ISO sequence orthology; ISS sequence or structural similarity

Genes annotated directly (8):
- sec31 (COPII-coated vesicle-associated protein Sec31): involved in, IMP PMID:11839792; IEA
- SPOM_SPCC613.03 (calcium ion binding protein): involved in, IMP PMID:41203586
- sar1 (Arf family GTPase SAR1): involved in, IMP PMID:11839792; IMP PMID:12631727; IBA
- emp46 (lectin family glycoprotein receptor): involved in, IMP PMID:41203586; IBA
- new20 (protein new20): involved in, ISO PMID:32690950
- spo14 (GDP/GTP exchange factor Spo14): involved in, IMP PMID:12631727; IBA
- trs20 (TRAPP complex subunit Trs20): involved in, IC; IEA
- gos1 (SNARE protein Gos1): involved in, IEA; ISS

Genes annotated directly: involved in, IBA (24):
bet1, bet3, bet4, bet5, bos1, cog3, cor1, emp24, erp2, erp5, erv14, erv25, gyp10, rud3, sec16, sec26, sed5, sly1, SPOM_SPCC126.08C, trs23, trs31, trs33, uso1, yos1

Genes annotated directly: involved in, IEA (8):
sfb3, sec24, got1, cop1, sec2302, sec231, SPOM_SPAC644.13C, tca17

Genes annotated directly: involved in, ISO (5):
- ypt1 (GTPase Ypt1)
- erv29 (cargo receptor protein)
- sec17 (alpha SNAP)
- sec18 (secretory pathway protein Sec18)
- yip3 (Rab GTPase-binding protein)

Genes annotated directly: involved in, IEA; IBA (4):
sec22 SPOM_SPCC61.04C svp26 hrf1

Further genes annotated to more specific terms (1):
sec13

GO term: endoplasmic reticulum to Golgi vesicle-mediated transport
The directed movement of substances from the endoplasmic reticulum (ER) to the Golgi, mediated by COP II vesicles. Small COP II coated vesicles form from the ER and then fuse directly with the cis-Golgi. Larger structures are transported along microtubules to the cis-Golgi.
Identifier: GO:0006888
Synonyms: anterograde (ER to Golgi) transport; anterograde transport, endoplasmic reticulum to Golgi; anterograde transport, ER to Golgi; anterograde vesicle-mediated transport, endoplasmic reticulum to Golgi; anterograde vesicle-mediated transport, ER to Golgi; endoplasmic reticulum to Golgi transport
Parent terms: is a intracellular transport; is a Golgi vesicle transport
Child terms with annotated genes: COPII vesicle uncoating (2); COPII-coated vesicle budding (7)
